# gga-miR-6596-5p

Organism: Gallus gallus
Source: miRDB v6.0
Method: targets predicted by MirTarget, scored from 50 to 100; a score above 80 is most likely real

Predicted targets, score 80 to 90 (4):
NPNT, RHOA, TXNRD3, PSMD11

Transcript models since retired from RefSeq, score 80 or more (1):
- XM_015277070
